Organism: Homo sapiens
Source: Enrichr library Rare Diseases AutoRIF ARCHS4 Predictions
Set type: genes associated with a disease
Resource: https://amp.pharm.mssm.edu/geneshot/

Genes (200):
FCGRT, RPS6KA1, PLCB2, IFI30, TGFB1, PRKCD, TYROBP, TXNIP, CFP, NPL, TBXAS1, MPEG1, PIK3CD, NFAM1, MCL1, FCGR2C, NLRC4, NCF1, LGALS9, LILRB2, NCF2, CLEC7A, ARHGAP45, RASSF5, CCDC88B,
RIPOR2, AOAH, TAGAP, LYN, RASAL3, ATG16L2, SLC15A3, RHOG, DPEP2, EMILIN2, RNF166, ITGAM, SELPLG, ARHGAP27, ARHGAP4, PARVG, HCK, IL17RA, ADCY7, PTPRJ, ADAM8, SIGLEC9, RASGRP4, GBP2, RASSF2,
PIK3R5, GPSM3, DOCK8, SAMHD1, NBEAL2, ADGRE5, FGD3, ARAP1, VSIR, CTSS, CLEC12A, TLR1, MGAT1, OSCAR, LRRC25, NLRC5, ACSL1, IRAK3, THEMIS2, CD4, PLEKHO2, APOL6, WAS, SMAP2, PTPRC,
IL10RA, NINJ1, PSAP, ADA2, STX11, SUN2, NADK, LCP1, CASP4, DENND3, TLR4, MAN2B1, TEP1, PIK3AP1, EHBP1L1, MAP3K3, GRN, RASGRP2, ARHGAP25, GNAI2, MYO9B, NCF4, FPR1, FYB1, CHST11,
SECTM1, APBB1IP, ELF4, SPI1, LILRA2, RNF149, APOBR, BTN3A1, HK3, WIPF1, ARHGAP30, FCER1G, FERMT3, LILRA1, ADGRE1, STXBP2, DOCK2, EFHD2, C11orf21, TNFRSF1B, CD53, HLA-E, ADGRE2, VASP, JAML,
VAV1, TCIRG1, IL6R, HCLS1, LAPTM5, SSH2, FGR, TYMP, SIGLEC5, PTPN6, ARRB2, FGL2, CDC42SE1, SIRPB1, NCKAP1L, SIPA1, CSF1R, GMIP, ARHGAP9, FMNL1, MYO1G, GRK2, PPM1M, PTPRE, CSF2RB,
CD300LB, IRF1, ARHGEF1, GLIPR2, LILRB3, TLR2, ICAM3, LSP1, STAT6, MYO1F, ITGAX, NOD2, ALOX5, IKZF1, TLR8, TNFRSF14, KLF13, RELT, MX2, ABTB1, SIRPB2, LITAF, FGD2, NCF1B, LCP2,
AKNA, PPP1R18, CYTH4, FCN1, SBNO2, PILRA, CYTH1, TRANK1, PSTPIP1, CYBB, CCR1, DDX60L, TAP1, HLA-A, PLBD1, EVI2B, LILRA6, RIN3, HLA-B, PTAFR, CORO1A, CORO7, SYK, C5AR1, AP5B1

Gene set: Galactocele
